microRNA set: Cerebellar Neoplasms
Species: Homo sapiens
Database: miEAA, MNDR precursor

microRNAs (12):
hsa-mir-151a, hsa-mir-124-2, hsa-mir-663a, hsa-mir-124-3, hsa-mir-451a, hsa-mir-509-1, hsa-mir-1972-1, hsa-mir-664a, hsa-mir-486-1, hsa-mir-371a, hsa-mir-203a, hsa-mir-1184-1
